Notch binding (GO:0005112)
Caenorhabditis elegans, WormEnrichr library GO Molecular Function 2018

Set type: genes annotated to a Gene Ontology molecular function

Genes (10):
alx-1, dos-1, dos-3, dsl-1, gly-11, gly-8, lag-1, lag-2, osm-11, osm-7
